Organism: Danio rerio
Source: Alliance of Genome Resources disease annotations
Evidence codes: IEA electronic annotation

Associated genes (2):
- gh1 (growth hormone 1): marker via orthology, IEA based on Gh1 (Rno)
- igf1 (insulin like growth factor 1): marker via orthology, IEA based on Igf1 (Rno)

Further genes annotated to more specific terms (8):
ext1a ptpn11b ptpn11a ext1b ext1c extl3 ext2 pth1r

Disease: exostosis
A hyperostosis that involves formation of new bone on the surface of preexisting bone.
Identifier: DOID:203
Synonyms: bony outgrowth; exostoses; orbital exostosis; swimmer's exostosis
Parent terms: is a hyperostosis
Child terms with annotated genes: hereditary multiple exostoses (8)
